Diamond-Blackfan anemia 12
Saccharomyces cerevisiae S288C, Alliance of Genome Resources disease annotations

A Diamond-Blackfan anemia that has material basis in heterozygous mutation in the RPL15 gene on chromosome 3p24.2.

Identifier: DOID:0111882
Synonyms: DBA12; RPL15-RELATED CONDITION; RPL15-related Diamond-Blackfan anemia
Parent terms: is a autosomal dominant disease; is a Diamond-Blackfan anemia
Evidence codes: IEA electronic annotation

Associated genes (2):
- RPL15A (60S ribosomal protein eL15 RPL15A): implicated via orthology, IEA based on RPL15 (Hsa)
- RPL15B (60S ribosomal protein eL15 RPL15B): implicated via orthology, IEA based on RPL15 (Hsa)
